Organism: Gallus gallus
Source: miRDB v6.0
Method: targets predicted by MirTarget, scored from 50 to 100; a score above 80 is most likely real

Predicted targets, score 80 to 90 (3):
- OGFOD2 (2-oxoglutarate and iron dependent oxygenase domain containing 2)
- AKAP14 (A-kinase anchoring protein 14)
- SHOX2 (short stature homeobox 2)

Transcript models since retired from RefSeq, score 80 or more (1):
- XM_015288323

microRNA: gga-miR-12261-5p
